Organism: Homo sapiens
Source: Harmonizome dataset GAD Gene-Disease Associations
Set type: disease
Association: gene-disease associations curated from genetic association studies
Measurement: genetic association by data aggregation from genome-wide association and other genetic association studies

Genes (7):
- HFE (homeostatic iron regulator)
- HLA-DRB1 (major histocompatibility complex, class II, DR beta 1)
- IFNG (interferon gamma)
- IL10 (interleukin 10)
- MBL2 (mannose binding lectin 2)
- TGFB1 (transforming growth factor beta 1)
- TNF (tumor necrosis factor)

Gene set: hepatitis c; pregnancy complications, infectious
disease cluster belonging to disease group infection (Genetic Association Database)
